Ca-dependent events
Homo sapiens, Harmonizome dataset Reactome Pathways 2014

Link: http://www.reactome.org/PathwayBrowser/#/R-HSA-111996
Set type: pathway

Genes (28):
PDE1B, ADCY8, PRKAR1B, PRKAR2A, PRKACB, PRKCA, PRKCG, ADCY4, PRKACA, CREB1, ADCY7, PRKAR1A, PLA2G4A, ADCY6, PRKCD, PDE1C, ADCY9, GRK2, ADCY2, MAPK1, ADCY5, PDE1A, CALM1, PRKACG, CAMK4,
PRKAR2B, ADCY3, ADCY1
